# mediator complex

Organism: Drosophila melanogaster
Source: Gene Ontology annotations
Aspect: cellular component
Evidence codes: IBA biological aspect of ancestor; IC inferred by curator; IDA direct assay; IEA electronic annotation; IMP mutant phenotype; IPI physical interaction; ISS sequence or structural similarity

A protein complex that interacts with the carboxy-terminal domain of the largest subunit of RNA polymerase II and plays an active role in transducing the signal from a transcription factor to the transcriptional machinery. The mediator complex is required for activation of transcription of most protein-coding genes, but can also act as a transcriptional corepressor. The Saccharomyces complex contains several identifiable subcomplexes: a head domain comprising Srb2, -4, and -5, Med6, -8, and -11, and Rox3 proteins; a middle domain comprising Med1, -4, and -7, Nut1 and -2, Cse2, Rgr1, Soh1, and Srb7 proteins; a tail consisting of Gal11p, Med2p, Pgd1p, and Sin4p; and a regulatory subcomplex comprising Ssn2, -3, and -8, and Srb8 proteins. Metazoan mediator complexes have similar modular structures and include homologs of yeast Srb and Med proteins.

Genes annotated directly (34):
- MED15 (Mediator complex subunit 15): part of, ISS
- MED28 (Mediator complex subunit 28): part of, IDA PMID:12021283; IPI with MED20 PMID:12021283; IPI with MED6 PMID:12021283; IPI with MED17 PMID:12021283; 1 more
- CycC (Cyclin C): part of, IDA PMID:17290221; IPI with kto, skd, Cdk8 PMID:17290221; IBA
- MED31 (Mediator complex subunit 31): part of, IDA PMID:11259581; IDA PMID:12021283; IEA; IBA
- MED10 (Mediator complex subunit 10): part of, IDA PMID:15477388; IEA; ISS PMID:15175151
- MED4 (Mediator complex subunit 4): part of, IDA PMID:11259581; IDA PMID:12021283; IEA; ISS PMID:11090137
- MED9 (Mediator complex subunit 9): part of, IEA; ISS; IBA
- MED6 (Mediator complex subunit 6): part of, IMP PMID:11259581; IDA PMID:12021283; IMP PMID:12021283; IEA; 1 more
- MED16 (Mediator complex subunit 16): part of, IDA PMID:15297616; IEA; IBA; ISS PMID:11090137
- MED19 (Mediator complex subunit 19): part of, IEA; ISS; IBA; ISS PMID:15175151
- MED17 (Mediator complex subunit 17): part of, IDA PMID:11259581; IDA PMID:12021283; IEA; IBA; 1 more
- MED8 (Mediator complex subunit 8): part of, IC PMID:16751183; IEA; IBA; ISS PMID:11090137
- MED21 (Mediator complex subunit 21): part of, IDA PMID:12021283; IEA; IBA
- Cdk8 (Cyclin-dependent kinase 8): part of, IDA PMID:12556495; IPI with kto, skd, CycC PMID:17290221; ISS PMID:11090137
- MED14 (Mediator complex subunit 14): part of, IMP PMID:11259581; IEA; IBA; ISS PMID:11090137
- MED22 (Mediator complex subunit 22): part of, IDA PMID:12021283; IEA; IBA
- MED24 (Mediator complex subunit 24): part of, IDA PMID:12021283; IEA; IBA
- CG32971 (uncharacterized protein): part of, IEA; IBA
- Uxt (Uxt prefoldin-like subunit): part of, IBA
- MED7 (Mediator complex subunit 7): part of, IC PMID:16751183; IEA; IBA
- MED26 (Mediator complex subunit 26): part of, IEA; ISS; IBA; ISS PMID:11090137
- ix (intersex): part of, IDA PMID:12361959; IEA; IBA; ISS PMID:15175151
- MED25 (Mediator complex subunit 25): part of, ISS; IBA
- CG13609 (uncharacterized protein): part of, IBA
- kto (kohtalo): part of, IDA PMID:12835386; IPI with CycC, Cdk8 PMID:17290221; IPI with skd PMID:24820420; IEA; 1 more
- MED1 (Mediator complex subunit 1): part of, IMP PMID:15297616; IC PMID:16751183; IEA; IBA; 1 more
- MED23 (Mediator complex subunit 23): part of, ISS; IBA
- MED11 (Mediator complex subunit 11): part of, IDA PMID:12021283; IEA; IBA
- skd (skuld): part of, IDA PMID:12835386; IPI with CycC, Cdk8 PMID:17290221; IEA; IBA; 1 more
- MED20 (Mediator complex subunit 20): part of, IDA PMID:12021283; IEA
- MED18 (Mediator complex subunit 18): part of, IDA PMID:11259581; IDA PMID:12021283; IEA; IBA
- CG7065 (uncharacterized protein): part of, IBA
- MED30 (Mediator complex subunit 30): part of, IDA PMID:12021283; IBA
- MED27 (Mediator complex subunit 27): part of, IDA PMID:12021283; IEA; IBA

Identifier: GO:0016592
Synonyms: L mediator complex; Srb-mediator complex
Parent terms: is a nuclear protein-containing complex
